beta-galactoside (CMP) alpha-2,3-sialyltransferase activity
Sus scrofa, Gene Ontology annotations

Catalysis of the reaction: CMP-N-acetylneuraminate + beta-D-galactosyl-(1->3)-N-acetyl-alpha-D-galactosaminyl-R = CMP + alpha-N-acetylneuraminyl-(2->3)-beta-D-galactosyl-(1->3)-N-acetyl-alpha-D-galactosaminyl-R.

Identifier: GO:0003836
Parent terms: is a sialyltransferase activity
Aspect: molecular function
Evidence codes: EXP inferred from experiment; IBA biological aspect of ancestor; IDA direct assay; IEA electronic annotation

Genes annotated directly (4):
- C17H20orf173 (chromosome 17 C20orf173 homolog): enables, IBA
- ST3GAL1 (ST3 beta-galactoside alpha-2,3-sialyltransferase 1): enables, IDA PMID:19820709; EXP PMID:8288606; IEA; IBA
- ST3GAL2 (ST3 beta-galactoside alpha-2,3-sialyltransferase 2): enables, IEA; IBA
- ST3GAL4 (ST3 beta-galactoside alpha-2,3-sialyltransferase 4): enables, IEA
